Organism: Schizosaccharomyces pombe
Source: PomBase single-locus phenotype annotations

Genes whose perturbation gives this phenotype (6):
- cdc15 (F-BAR domain protein Cdc15): cdc15deltaSH3 (partial_amino_acid_deletion, Not assayed or wild type, microscopy) PMID:26132084; cdc15-27A (amino_acid_mutation, Not assayed or wild type, microscopy) PMID:20603077; cdc15-delta3(IDR) (partial_amino_acid_deletion, Not assayed or wild type, microscopy) PMID:31509478; 1 more
- myo52 (myosin type V): myo52delta (deletion, microscopy) PMID:27082518
- myp2 (Myo3-like myosin II heavy chain myp2): myp2delta (deletion, microscopy) PMID:30928696
- nak1 (PAK-like kinase Nak1): orb3-167 (nucleotide_mutation, Not assayed or wild type, microscopy) PMID:15731009
- pxl1 (paxillin-like protein Pxl1): pxl1-9A-(Cdk1-non-phosphorylatable) (amino_acid_mutation, Overexpression, microscopy) PMID:34133210
- scd1 (RhoGEF Scd1): scd1delta (deletion, microscopy) PMID:26941334

Phenotype: increased duration of actomyosin contractile ring contraction
A cellular process phenotype observed in the vegetative growth phase of the life cycle in which the duration of actomyosin contractile ring contraction is longer than normal.
Identifier: FYPO:0005543
Synonyms: increased duration of actomyosin contractile ring contraction during vegetative growth; increased duration of mitotic actomyosin contractile ring contraction; prolonged actomyosin contractile ring contraction
Parent terms: is a abnormal actomyosin contractile ring contraction
